# congenital muscular dystrophy-dystroglycanopathy type A7

Organism: Xenopus tropicalis
Source: Alliance of Genome Resources disease annotations
Evidence codes: IEA electronic annotation

A congenital muscular dystrophy-dystroglycanopathy type A that has material basis in homozygous or compound heterozygous mutation in ISPD on 7p21.2-p21.1.

Associated genes (1):
- crppa (CDP-L-ribitol pyrophosphorylase A): implicated via orthology, IEA based on CRPPA (Hsa)

Identifier: DOID:0111234
Synonyms: congenital muscular dystrophy-dystroglycanopathy A7; congenital muscular dystrophy-dystroglycanopathy with brain and eye anomalies, type A7; MDDGA7; muscular dystrophy-dystroglycanopathy (congenital with brain and eye anomalies), type A, 7; Walker-Warburg syndrome or muscle-eye-brain disease, ISPD-related
Parent terms: is a congenital muscular dystrophy-dystroglycanopathy type A
